calcium ion binding involved in regulation of postsynaptic cytosolic calcium ion concentration
Mus musculus, Gene Ontology annotations

The directed change of free calcium ion concentration in the postsynaptic cytosol via the reversible binding of calcium ions to calcium-binding proteins in the cytosol thereby modulating the spatial and temporal dynamics of changes in postsynaptic cytosolic calcium concentrations.

Identifier: GO:0099567
Synonyms: calcium ion binding involved in regulation of postsynaptic cytosolic calcium levels; postsynaptic calcium ion buffering
Parent terms: is a calcium ion binding
Aspect: molecular function
Evidence codes: IDA direct assay; IMP mutant phenotype

Genes annotated directly (1):
- Calb1 (calbindin 1): enables, IDA (occurs in glutamatergic synapse; occurs in cerebellum) PMID:9037080; IMP (occurs in glutamatergic synapse; occurs in cerebellum) PMID:9037080
